# mitochondrial translation

Organism: Homo sapiens
Source: Harmonizome dataset GO Biological Process Annotations 2015
Set type: biological process

The chemical reactions and pathways resulting in the formation of a protein in a mitochondrion. This is a ribosome-mediated process in which the information in messenger RNA (mRNA) is used to specify the sequence of amino acids in the protein; the mitochondrion has its own ribosomes and transfer RNAs, and uses a genetic code that differs from the nuclear code. (Gene Ontology, GO_0032543)

Genes (96):
MRPL58 PTRH1 MRPS17 MRPS25 MRPS15 PTCD3 MRPS9 GATB MRPS30 MRPL39 MRPL35 MRPL49 MRPL51 MRPL4 MRPL12 GFM2 MRPL13 MRPL40 MRPL19 MRPS11 MRPL20 MRPS14 MTIF2 GADD45GIP1 MRPS28
MRPS27 MRPL54 MRPL55 MRPS31 MRPS34 MRPL10 MRPS12 MRPS33 MRPL47 MRPS23 MRPL17 MRPL42 MRPL2 MRPL15 MTIF3 MRRF MRPL21 MRPL48 TSFM MRPL43 MRPS18B MRPL44 MRPL30 MTRF1L MRPL53
MRPL22 MRPL32 RARS2 MRPS7 MRPL1 MRPL11 MRPL52 MRPL28 MRPL36 MRPL37 MRPS10 GATC MRPS18C MRPS6 QRSL1 MRPS5 MRPL23 MRPL33 MRPS18A DAP3 MRPL16 MRPL3 MRPL46 MRPL24 KGD4
MRPS16 NOA1 MRPS22 MRPS26 MTFMT AURKAIP1 CHCHD1 MRPL50 MRPL34 MRPL9 MRPS35 MRPS24 TUFM MRPL27 GFM1 MRPL14 MRPL18 MRPS21 MRPL38 IARS2 MRPL41

Link: http://amigo.geneontology.org/amigo/term/GO:0032543
